MAPK8IP2 (Homo sapiens): relations recorded in curated interaction databases

MAPK8IP2 interacts with ADRB2 (BioGRID) [PMID 24561123]; AFG3L2 (IntAct/BioGRID) [PMID 21900206]; ANAPC10 (IntAct/BioGRID) [PMID 25814554]; ANGPT1 (IntAct/BioGRID) [PMID 25814554]; ANK3 (BioGRID) [PMID 33961781]; ANPEP (BioGRID) [PMID 34709727]; APP (BioGRID/HPRD) [PMID 12893827, 16301330, 17719230]; ASPM (BioGRID) [PMID 33961781]; ASRGL1 (IntAct/BioGRID) [PMID 21900206]; BBS10 (IntAct/BioGRID) [PMID 21900206]; BTF3 (BioGRID) [PMID 33961781]; C1QTNF3 (IntAct/BioGRID) [PMID 25814554]; C22orf39 (IntAct/BioGRID) [PMID 25814554]; C8orf33 (IntAct/BioGRID) [PMID 25814554]; CAMK2A (IntAct) [PMID 32814053]; CASP1 (IntAct) [PMID 32814053]; CFAP184 (BioGRID) [PMID 33961781]; CFL1 (IntAct/BioGRID) [PMID 21900206]; CHN1 (IntAct/BioGRID) [PMID 21900206]; CRMP1 (IntAct/BioGRID) [PMID 21900206]; CRP (IntAct/BioGRID) [PMID 25814554]; CTNNBL1 (IntAct/BioGRID) [PMID 25814554]; DUSP16 (BioGRID/HPRD) [PMID 12524447, 33961781]; DUSP18 (IntAct/BioGRID) [PMID 25814554]; EGFR (IntAct/BioGRID) [PMID 16273093, 24658140, 25402006, 31980649].
MAPK8IP2 interacts with ERBB2 (IntAct/BioGRID) [PMID 16273093]; ERG28 (IntAct/BioGRID) [PMID 21900206]; EZH2 (IntAct/BioGRID) [PMID 21900206]; FBXW11 (BioGRID) [PMID 25515538]; FGF11 (BioGRID) [PMID 33961781]; FGF12 (IntAct/BioGRID/HPRD) [PMID 11378392, 25814554, 33961781]; FGF13 (IntAct/BioGRID/HPRD) [PMID 12244047, 25814554, 33961781]; FGF14 (BioGRID) [PMID 33961781]; FSCN1 (IntAct/BioGRID) [PMID 21900206]; GALNT3 (IntAct/BioGRID) [PMID 25814554]; GBP2 (IntAct/BioGRID) [PMID 21900206]; GFAP (IntAct) [PMID 32814053]; HLA-C (BioGRID) [PMID 25814554]; HNF4A (BIND) [PMID 14988562]; HOXC8 (IntAct/BioGRID) [PMID 32296183, 33961781]; HSPA1A (BioGRID) [PMID 25814554]; HSPA1B (BioGRID) [PMID 25814554]; HSPA7 (BioGRID) [PMID 25814554]; HSPA8 (IntAct) [PMID 25814554]; IGIP (IntAct/BioGRID) [PMID 25814554]; ING4 (IntAct/BioGRID) [PMID 25814554]; INTS5 (BioGRID) [PMID 33961781]; INTS8 (BioGRID) [PMID 33961781]; ITGB1 (IntAct) [PMID 32814053]; ITSN1 (IntAct/BioGRID) [PMID 21900206].
MAPK8IP2 interacts with KIFC2 (IntAct/BioGRID) [PMID 21900206]; KLC1 (HPRD) [PMID 12893827]; LEFTY2 (IntAct/BioGRID) [PMID 25814554]; LRP1 (BioGRID/HPRD) [PMID 10827173]; LRP2 (BioGRID/HPRD) [PMID 10827173, 12508107]; LRP8 (BioGRID) [PMID 10827173, 10827199]; LRRK2 (IntAct) [PMID 20173330]; LSM8 (IntAct/BioGRID) [PMID 25814554]; MAGED4 (IntAct/BioGRID) [PMID 21900206]; MAGED4B (IntAct/BioGRID) [PMID 21900206]; MAP2K3 (BioGRID/HPRD) [PMID 12024021, 20173330]; MAP2K7 (BioGRID/HPRD) [PMID 10490659, 10756100]; MAP3K10 (BioGRID/HPRD) [PMID 10490659]; MAP3K11 (BioGRID/HPRD) [PMID 10490659]; MAP3K12 (BioGRID/HPRD) [PMID 10490659]; MAPK10 (BioGRID) [PMID 10756100]; MAPK13 (BioGRID/HPRD) [PMID 11378392, 12244047]; MAPK8 (HPRD) [PMID 10756100]; MAPK8IP1 (IntAct/BioGRID/HPRD) [PMID 10490659, 10629060, 28514442, 33961781]; MAPK8IP3 (IntAct/BioGRID/HPRD) [PMID 10629060, 28514442, 33961781]; MAPK9 (BioGRID/HPRD) [PMID 10490659]; MASP1 (IntAct/BioGRID) [PMID 21900206]; MNDA (IntAct/BioGRID) [PMID 25814554]; MRE11 (IntAct/BioGRID) [PMID 25814554]; MSRB3 (IntAct/BioGRID) [PMID 25814554].
MAPK8IP2 interacts with NDUFS6 (IntAct/BioGRID) [PMID 21900206]; NUMB (IntAct/BioGRID) [PMID 25814554]; PDCD11 (BioGRID) [PMID 33961781]; PIK3R1 (IntAct) [PMID 32814053]; PLXNA3 (IntAct/BioGRID) [PMID 21900206]; POLD1 (BioGRID) [PMID 33961781]; POLR1H (IntAct/BioGRID) [PMID 25814554]; PRKACA (IntAct) [PMID 32814053]; PRSS23 (IntAct/BioGRID/HPRD) [PMID 16169070]; RABGAP1L (IntAct/BioGRID) [PMID 25814554]; RAC1 (IntAct) [PMID 32814053]; RAI1 (IntAct/BioGRID) [PMID 21900206]; RAPGEF5 (IntAct/BioGRID) [PMID 28514442, 33961781]; RBM4 (IntAct/BioGRID) [PMID 25814554]; RBX1 (IntAct/BioGRID) [PMID 21900206]; RPS6KB2 (IntAct/BioGRID) [PMID 21900206]; RSPH1 (IntAct) [PMID 35914814]; RYBP (IntAct/BioGRID) [PMID 25814554]; SCLT1 (IntAct/BioGRID) [PMID 25814554]; SDC2 (IntAct) [PMID 32814053]; SEMG1 (BioGRID) [PMID 33961781]; SEMG2 (BioGRID) [PMID 33961781]; SENP5 (BioGRID) [PMID 33961781]; SH2D1B (IntAct/BioGRID) [PMID 25814554]; SH3RF3 (BioGRID) [PMID 32427938].
MAPK8IP2 interacts with SLC39A13 (IntAct/BioGRID) [PMID 25814554]; SLPI (IntAct/BioGRID) [PMID 25814554]; SMARCB1 (IntAct/BioGRID) [PMID 21900206]; SMS (IntAct/BioGRID) [PMID 21900206]; SPINK2 (IntAct/BioGRID) [PMID 25814554]; SPSB3 (IntAct/BioGRID) [PMID 25814554]; SRP19 (IntAct/BioGRID) [PMID 25814554]; SYNE1 (BioGRID) [PMID 21900206]; SYNE2 (IntAct/BioGRID) [PMID 21900206]; TARBP2 (IntAct/BioGRID) [PMID 25814554]; TIAM1 (BioGRID/HPRD) [PMID 12024021]; TMEM128 (IntAct/BioGRID) [PMID 25814554]; TP53BP2 (IntAct/BioGRID) [PMID 21900206]; TTLL4 (BioGRID) [PMID 33961781]; TULP2 (IntAct/BioGRID) [PMID 28514442, 33961781]; UBD (IntAct/BioGRID) [PMID 25814554]; UNC119 (IntAct/BioGRID) [PMID 21900206]; USP46 (IntAct/BioGRID) [PMID 25814554]; VCP (IntAct/BioGRID) [PMID 21900206]; VPS33B (IntAct/BioGRID) [PMID 21900206]; VRK2 (BioGRID) [PMID 18286207]; YY1AP1 (IntAct/BioGRID) [PMID 21900206]; ZNF593 (IntAct/BioGRID) [PMID 21900206]; ZNF670 (IntAct/BioGRID) [PMID 25814554]; ZNF784 (IntAct/BioGRID) [PMID 21900206].
MAPK8IP2 is in a complex with MAPK8IP1 (CORUM) [PMID 28638935].